Regulator (lncRNA or gene): WSPAR (Wnt signaling pathway activating non-coding RNA)
Species: Homo sapiens
Database: LncTarD

Positively regulated targets (4):
- EPCAM (epithelial cell adhesion molecule): Malignant glioma, ceRNA(miR-200c), cell growth(+);self-renewal(+); Non-small cell lung cancer, ceRNA(miR-200c), self-renewal(+); PMID 29091867, 27766570
- SNAI2 (snail family transcriptional repressor 2): Non-small cell lung cancer, transcriptional regulation, cell invasion(+); PMID 27766570
- TCF7 (transcription factor 7): Colorectal cancer, transcriptional regulation, cell migration(+);cell invasion(+); Hepatocellular carcinoma, epigenetic regulation, self-renewal(+);WNT signaling pathway(+); PMID 30225781, 25842979
- TIMMDC1 (translocase of inner mitochondrial membrane domain containing 1): Asthma, cell growth(+);cell migration(+); PMID 30528236

Negatively regulated targets (1):
- MIR200C (microRNA 200c): Kidney disease, sponge, endoplasmic reticulum stress(+); PMID 31298342
